GO term: branched-chain amino acid catabolic process
Species: Sus scrofa
Database: Gene Ontology annotations
Description: The chemical reactions and pathways resulting in the breakdown of amino acids containing a branched carbon skeleton, comprising isoleucine, leucine and valine.
Identifier: GO:0009083
Synonyms: branched chain family amino acid breakdown; branched chain family amino acid catabolic process; branched chain family amino acid catabolism; branched chain family amino acid degradation
Parent terms: is a amino acid catabolic process; is a branched-chain amino acid metabolic process; is a carboxylic acid catabolic process
Child terms with annotated genes: L-isoleucine catabolic process (6); L-leucine catabolic process (7); L-valine catabolic process (8); branched-chain alpha-keto acid decarboxylation to branched-chain acyl-CoA (4)
Aspect: biological process
Evidence codes: IBA biological aspect of ancestor; IEA electronic annotation

Genes annotated directly (2):
- BCKDHA (branched chain keto acid dehydrogenase E1 subunit alpha): involved in, IBA; IEA
- BCKDHB (branched chain keto acid dehydrogenase E1 subunit beta): involved in, IBA; IEA

Genes annotated directly: involved in, IEA (4):
- DLD (dihydrolipoamide dehydrogenase)
- SLC25A44 (solute carrier family 25 member 44)
- PPM1K (protein phosphatase, Mg2+/Mn2+ dependent 1K)
- BCAT2 (branched chain amino acid transaminase 2)

Further genes annotated to more specific terms (13):
- IVD (isovaleryl-CoA dehydrogenase)
- HMGCLL1 (3-hydroxy-3-methylglutaryl-CoA lyase like 1)
- HSD17B10 (hydroxysteroid 17-beta dehydrogenase 10)
- HIBADH (3-hydroxyisobutyrate dehydrogenase)
- HMGCL (3-hydroxy-3-methylglutaryl-CoA lyase)
- BCAT1 (branched chain amino acid transaminase 1)
- ECHS1 (enoyl-CoA hydratase, short chain 1)
- ACAT1 (acetyl-CoA acetyltransferase 1)
- HIBCH (3-hydroxyisobutyryl-CoA hydrolase)
- AUH (AU RNA binding methylglutaconyl-CoA hydratase)
- ALDH6A1 (aldehyde dehydrogenase 6 family member A1)
- DBT (dihydrolipoamide branched chain transacylase E2)
- MCCC2 (methylcrotonyl-CoA carboxylase subunit 2)
